Organism: Homo sapiens
Source: ChEA3 tissue library, upper GI
Content: genes co-expressed with the factor in samples of this tissue

Co-expressed genes (300):
CASC3, FZD8, INAFM1, CDC40, RPLP1P6, EPB41L2, RPL34, RPL35A, RPL36AP51, MEIS1, PCDHB5, RPL34P23, ANKRD36B, RPSAP36, AC159540.14, FZD1, RP11-1016B18.1, GGT8P, AC015922.5, MTCO2P20, RP3-419C19.2, DPPA3, RP11-263K19.8, RP1-6P5.2, TCF4,
RP11-524C21.1, RPL5P2, EIF3KP2, AL590762.7, APPBP2, PTPRZ1, RPL38, RP11-685B14.3, GAMT, THUMPD2, ZRANB2, SLC34A2, RP11-40C6.2, ZNF239, RP11-436J20.1, KIF26B, EMP3, TET1, ARB2A, RPL9P32, PAG1, MTRNR2L12, TIMM8BP2, RP13-15M17.1, H3-3B,
PCDH18, HNRNPDL, UBE2D3P1, IFFO1, OXR1, RP11-864N7.2, PET100, ZNF708, RP11-170N16.2, MRPL22, STEAP1B, RPS29, RPL27, H1-10, RP11-25H11.1, MAGOHB, ZNF157, LSM3, HNRNPA3P3, DCHS2, GPR62, P2RX3, RP11-331G2.6, HNRNPA3P6, RPS27,
RBM39, RPS11P7, RP1-274L7.4, LIME1, DPY19L3, RPL37P15, CCDC68, TMEM70, PLAG1, AICDA, NFRKB, LACTB, GPM6B, CENPC, PCBP4, HECTD2, NPM1P17, RP11-458F8.3, RPL36, ARHGAP33, RP11-182J1.14, RPS5P2, PCDHB18P, CCL8, NFIB,
AC007040.11, BEX3, CTD-2651B20.5, LUC7L3, GABBR1, C2CD4A, RP11-428J1.2, RPL37P23, ZFHX4, B3GALT2, LRP5L, GAPDHP72, ADAT2, RPL18, NKTR, QPRT, LRRTM3, RP11-373E16.1, CENPS-CORT, ARMCX2, PCDHB13, ZNF561, CTD-2503O16.1, RPS28, RP11-393N4.2,
RP11-8L18.2, GOLGA6L4, HSPE1, CRIPTO3, SNRPD1, ZNF844, TCEAL8, DACT3, RP11-613M5.2, LAMTOR3, CORT, GPR141, RAD1, DISP3, TPTE2P6, CLK4, RPSAP29, SDC2, AC008522.1, RPS11P1, CLHC1, AC005154.8, NSD3, RPL35AP35, COLGALT2,
RP11-317G22.2, RP11-445P17.5, SRRM1, RP11-722G7.1, TMEM131L, FBLN5, DCTN6, NREP, DUTP8, PTBP2, ADGRL3, APOC4, RP11-708L7.9, SNRPCP8, RBIS, GPRASP2, RPLP1P11, SCTR, MRPS17P1, GPC3, SMTNL2, RPLP1, LY9, CENPU, TMEM18,
MYOM2, ZNF428, AP5S1, CTD-2161E19.1, RPS23P2, HELLS, RGS9, TIFA, H2BC27P, ZNF461, ZNF875, ST8SIA2, NLGN1, SERBP1P6, ZNF292, DYNC1I2, NDUFS4, CD300LD, AC136289.1, RPL11, RPL10A, CKLF-CMTM1, NR2F2, RP11-200A13.2, KCNAB3,
NMD3P1, FKBP7, RPL7, CTD-2510F5.6, PALD1, RPS16, SPC24, RPL9P8, NAP1L3, PABPC1P11, KHDC4, CTD-3035D6.1, ATP5F1D, MBL1P, C1orf52, RP4-583P15.14, KIN, BCHE, SERPINE2, GSTM5, RP11-318C24.1, ASS1P2, HNRNPA1P14, AC004824.1, AC004824.2,
DCTN3, SNRPN, TXNL1, PRICKLE1, COL16A1, CTC-498M16.3, BCL11A, FOXF2, AC008753.3, BRICD5, FOXS1, AC091633.2, ITFG2, RP11-126D17.1, TDRP, ADORA3, AP000721.4, MED30, PLD3, SPTSSA, RPL30, STAMBPL1, H3-3A, CNTN5, CCNI,
SSX5, PRR13P2, NPR3, RPL28, RP11-261B23.2, RP11-50D9.1, RP11-697E2.9, CLDN15, CERS1, RBP4, TLE1P1, ZNF260, TRPC3, UNC5C, EXOSC7, POLR2I, RBM8A, HMGN2, ANAPC11, DEPDC7, ACOT13, ALG5, SGCB, PNN, FKBP2,
ATG10, SAV1, MRPL38, INHBE, GARNL3, DRG2, CNTFR, NUDT17, SRP14, TSPAN12, PSMA2P3, SLC16A2, RPS25, RSPO3, XXBAC-BCX105G6.12, STAG3L2, AC016727.3, TAS2R4, MRPL2, RP11-382A20.3, PNLIPP1, LAT2, CIR1P1, NME1, PRSS35

Transcription factor: ZNF827 (zinc finger protein 827)
